# substantia nigra, pars reticulata, right

Organism: Homo sapiens
Source: Harmonizome dataset Allen Brain Atlas Adult Human Brain Tissue Gene Expression Profiles
Set type: tissue
Association: gene-tissue associations by differential expression of gene across tissues
Measurement: gene expression by microarray

High expression (1643):
RPL37, RPL32, C1QB, NAPSA, RPL23A, AZGP1, SOWAHD, ACSM5, SUSD3, DHRS9, CX3CR1, RPLP2, HCST, P2RY13, FCGR1BP, FCGR3A, UBA52, ADORA3, SPN, GPR34, ITGAM, C1QA, RPS23, LY86, RAC2,
SCIMP, VAMP8, SLC1A5, LILRB4, FCER1G, TLR7, LST1, FXYD1, P2RY12, RPS29, C2, CLEC9A, TPT1, FTL, AIF1, HAVCR2, ST6GAL1, ALOX5AP, SERPINB8, RGS10, PIR, UNC93B5, GIMAP4, TYROBP, CCR1,
APBB1IP, RPS28, ARHGDIB, OR1D5, RPL27, IGSF6, NAPSB, CD33, TMEM256, RPS15A, MT1B, ENTPD1, SLC37A2, IGFLR1, TBL3, RPL23AP82, HVCN1, RPS27, POLD4, RPS16, RNASET2, GMFG, FYB1, S100A1, FHIT,
CSF1R, SEPHS1P4, S100A2, LGALS9, HLA-DRA, LPXN, POMP, KRTAP13-4, RPL39, CHCHD5, S100A11, MT1A, OLR1, COA4, CNDP2, RPS26P11, SH3BGR, CPSF2, ZMIZ1, OR7E36P, LOC100131785, TP53I13, CD53, CYTL1, ORAI1,
BCDIN3D, TPT1P4, SLC2A5, LILRA1, CYBB, SIGLEC8, CISD3, PLD4, NCF1C, KLRC2, LSMEM2, CLEC4A, COMP, RPS18, RPL19, SIGLEC14, OLFML3, ADAP2, EIF1P3, TIPE2, HLA-DRB5, HPGDS, SLC6A3, TAX1BP3, PFN1,
PRAM1, GPHB5, C3, ALDH1A1, HLA-F-AS1, HLA-DOA, HBM, WDFY4, LHFPL2, EEF1B2, RPL30, H2AJ, RGS18, MAP3K11, STAG3, S100A14, TMIGD2, TNFRSF13C, EVI2B, IL4I1, CYTH4, KRT6C, PYGL, C19orf38, FCGR3B,
BTF3, IRF8, SNAI1, LINC00626, CCL3L1, VEGFD, MYBL2, PTAFR, MNDA, LAPTM5, SDS, OR6W1P, HLA-DRB3, ADI1, RGS19, GPIHBP1, BLNK, MT1M, TSPO, SLC18A1, CAPG, CD37, WASHC5, RPL29P2, TREM2,
LTC4S, C19orf25, TLR5, SASH3, LGI4, INKA1, CTSS, SIGLEC10, HK2, GIMAP1, SYCE3, SCYL3, NPSA, EFNA4, TNFAIP6, NCF1, KXD1, LBX2, CD68, KLF1, PPP1R18, CRYL1, DCANP1, PAK4, MYBPH,
IFI16, MAPKAPK3, FGFBP2, FOLR2, LILRA3, SDC1, DHRS3, SYK, ANKHD1-EIF4EBP3, SOS2, ZDHHC12, C1orf122, NTN1, SELPLG, CYBA, MAPRE1, PEBP4, CRACR2B, OR7E24, POLR2G, ARSI, SP100, ITGB2, LGALS9C, PSD4,
FPR1, BOLA2, PLEKHN1, AKR7A2, CCL3, LITAF, RGS13, CBX8, CDC50B, KLHDC7B, LINC01002, ATOX1, DIMT1, HCK, SNX22, KLRC3, HSD17B14, CLDND2, CYSLTR1, MYO1F, CCL18, OR2B11, FGD2, SCAMP2, GYPC,
RPS14, TASL, AGPAT4-IT1, TMEM80, SERF2, SLC29A3, APOC2, AQP8, MGMT, BST1, TMEM273, CKLF, TMCC3, IFITM4P, SH3TC1, UBE2F, HCLS1, RAB32, PDCL3P4, PLIN4, SNHG32, UQCR11, FCGR1A, UCP2, RHOG,
FAM225B, MAP1LC3C, PRDX4, HLA-DRB4, ARHGAP27, LOC441528, SRPX2, GALNT8, FLJ43681, RNF181, LAIR1, VGLL2, SCRG1, HMGB4, CDC20, CD84, HLA-DMA, RPS19, PCSK7, CYFIP1, ANO7, OXER1, TMEM171, FAM120C, NCAPH,
BLOC1S1, MPEG1, C22orf46P, ALDH3B1, HLA-DRB1, UXT, DOK3, SLC25A28, SERTAD4-AS1, HAAO, SCGB2A2, C20orf181, RASAL3, MRPS28, PRMT3, LIX1L, FAM110D, TMEM134, ANO9, SNHG5, SAMSN1, DAD1, GDF2, ADAMTSL5, MRPS16,
IFNGR1, GGTA1P, TMEM220, RPL37A, TMEM258, UNC5C, CEBPE, TLR1, CDR1, KLRC4, AOAH, FOXN3-AS1, KRTCAP2, WT1-AS, FKRP, BTBD16, ATIC, CLEC17A, TAF10, TLCD5, NPAP1, MVP, AGTRAP, CCDC97, FMO5,
HOXA11, NUDT16, CXCL16, RHBDF2, CD74, TMPRSS15, PLIN2, MYOZ1, FXYD4, S100A13, MRPL11, FAM225A, ACTBL2, TRIM22, LRRC15, OR10G3, OR7E156P, ATP6V0A4, MT1G, PDPN, HLA-DMB, UBD, C1QTNF8, LIMS1, CLPTM1L,
LOC340085, PTRH1, ARHGEF1, TEAD3, TRAF3IP3, KIAA1958, MMP19, ARHGAP45, PLAAT2, FBXL19-AS1, SIGLEC11, SERPINA3, PAX4, CSAG1, INPP1, NPC2, ZNF480, USP29, CPS1, FAAP24, PI16, ORMDL2, CEACAM16, HLA-DPA1, LIME1,
LPIN3, PGAP2, SIRPD, DHRSX, ACAA2, LILRB5, GINS4, GPSM3, MCM9, TST, CSPG4, OR11H12, IFI35, EFHD1, KNOP1, PCDHB19P, FXYD3, PRTFDC1, KRTAP9-4, OR2W3, COL9A2, ACAD10, TTC23, ANKRD65, LINC02913,
HPR, KRTAP19-7, C18orf32, TMC5, OR7E5P, GPC2, GZMH, SNX31, CA14, NUDT13, HLA-DQA2, EN1, MT1X, PRDX1, TAAR8, CCR5, CPQ, MTA2, TCL6, TRIP6, MOS, ADAMTSL4-AS1, PLEK, CD3D, PLBD1,
RENBP, ATF5, ZMYND15, LYL1, TBXT, PPBPP1, HOXC5, CCDC167, FBXO24, EBI3, LOC390282, DOCK8, TLX1, MT1E, MT1L, PITX3, LRP6, GBP5, RHOA, CRB2, PDE6G, SAPCD2, SAP30, ENPP1, SCGB1D1,
MS4A7, ARHGAP30, PPFIBP2, MS4A15, IFI30, S100A16, RNASEH2C, MPIG6B, CHRM5, RAB8A, MMP11, CREG1, CLDN14, WASH7P, CD86, KLHL32, PSME3IP1, KRTAP6-3, FOXN4, SPINK7, MILR1, TH, KRT83, PPDPF, LINC01588,
CDC14C, CEBPA, SORD, PLCD1, WFDC3, BHLHE23, HAMP, NINJ2, COPZ2, LRP10, LHX3, LOC648987, MPL, DDT, HORMAD1, GSN, LOC100294391, CDIPTOSP, ITGAX, HFE, FCGRT, TMEM82, DGKQ, RNF141, LMOD2,
RBPMS, CIMAP1A, DBF4B, ATRAID, UBOX5, C11orf65, TRIM10, SIGLEC7, C1QC, ARMH3, TMEM179B, FAXDC2, MYEOV, KRT38, PCOTH, EMG1, IP6K3, NMRAL1, TLR4, SLC14A1, FAM178B, NCAM1, SNAPIN, KRT85, LINC00261,
ENTPD2, ZFYVE16, ITPRIP, AQP5, CST5, TMEM209, AKT1S1, VAMP3, HEPACAM, RPS13, C1orf54, GKN1, MAGEA10, RIPK2, SYVN1, CNGA1, EMC2, DDX19A, CBR1, SOX9-AS1, LOC400590, MAL, CMC4, PFDN5, STX7,
RBPJP6, SEMG2, LINC01144, TEDAR, CLDN11, SPACA5, PLLP, LEPROT, CTSLP6, OR4C12, HAR1A, FAM229B, NUDCD2, ERBB2, FAM124A, CDX1, MSH5, PTP4A2, P3H2, CDC42EP2, SOCS6, TOMM7, AMN, AKR7A3, SCP2D1-AS1,
CCN5, RAB29, ALG8, POLR1A, SLCO1A2, KRTAP10-6, SLC35G1, RPL36A, FMO4, AZU1, PRF1, ANGPTL4, PAWR, RPS17, RGCC, BHLHE41, SLAIN1, KRTAP10-5, SH2D2A, LGALS9B, GGT2P, CLN5, PRB3, AIMP1, IFITM2,
KLRC1, GRHPR, CSF1, SIX5, SUGT1P1, GMIP, MS4A4A, MT1F, RIPPLY1, RBP7, PEX10, INPP5D, UBE2DNL, HLA-DQB2, GIMAP8, APOM, LIPA, PLCXD2, IFNL3, LINC00977, SMR3A, SUMF2, FCN1, APOD, OR2T5,
NENF, TAAR5, FKBP6, BATF, BEST4, MUSK, PRICKLE3, MISP, MRPS14, MON1B, SLC22A23, IL17RB, CYP2B6, EIF5B, FRMD1, SACK1E, FAM174C, ALDH9A1, ASPA, SH2D3A, TUT1, FCGBP, BEST2, MAN2B1, C1orf226,
ROM1, PIK3R6, POGK, VRTN, HHATL, POMGNT1, CYB5R2, VRK2, AGFG1, DBX1, URAD, ERCC2, BAMBI, ABI3, NME4, FXN, HOXB-AS3, ANG, AGBL5, VKORC1, ITPRIPL2, LAMP2, SLC5A11, MACC1, PRR25,
RPL36, LTB, RNF144B, PKD1L2, C19orf18, CELA2A, MIOX, GAL3ST1, RGL3, TMEM37, MIR205HG, LRRC63, REEP4, SNX20, PHGDH, ASB16, FFAR3, ENPP7, SLC2A4, RPL35, LOC149351, EMC6, HMOX1, IL13RA1, SCIN,
CNR2, AAMDC, IFITM3, MAGT1, CHMP2B, FAU, ITGAL, COL6A6, DUSP8P1, ADAMTSL4, GALE, CCL4, GABARAP, MYLK, SETD9, PLAAT4, SEC11A, ADAM28, RFNG, PPP2R5A, LTBR, FBXO7, KLHDC7A, DEFB104A, RHBDL2,
MIF4GD, TMEM164, TMEM185B, C3AR1, WDR83OS, LRTOMT, LAMA1, OR10H5, OR8B8, XPC, IGF2, AK2, VPREB3, OR4X2, FTMT, NPC1L1, CABP4, SH3TC2, KIF13B, HSD17B8, TXNIP, AKR7L, HMHB1, TNFSF13, GDI2,
SLC25A48, CHST6, FAM157A, SHROOM1, FSTL3, ESR1, THBS4, SLC9A2, GPX1, SLC45A3, PEX7, ST14, SPCS3, OR52N2, NKX6-1, NSMCE1, ATP8B3, TMEM59, CACFD1, FAM228B, FTCDNL1, GPR156, CHST13, SDCBP2, SDCCAG8,
LOC392196, VSIR, NOC4L, DDC, IL22RA2, NATD1, SEC11C, FAM177A1, SLC7A7, LPAR5, HADHA, SERPINA1, SCARA3, IL23A, SNRPG, ERLN, TTYH2, SQOR, CD9, TTF2, CDC42EP1, KY, TMEM207, FLJ44635, CORO1B,
ITGB7, CMKLR2, PTGES2-DT, SSC4D, PRR18, LAMTOR4, LINC00608, TMBIM1, FBXL14, C9orf163, TFEC, CDC14B, AP3B1, MFRP, CASP1, GPD1, JAM3, MRAP, KCNMB1, CFD, RPL23AP7, IFNL2, TJP3, UGGT1, EDA,
ZNF646, CASP4, TRPV6, ELOVL1, RPS25, KRTAP9-2, G0S2, RAB9BP1, TP53TG5, WIPF1, SLC30A2, TMSB4XP8, PHF10, FXYD5, YIF1B, RPL29, CMTM3, PPP1R3G, YBEY, OR4P4, PTGIR, CYB5D2, PIK3C2B, KIF12, PFN1P2,
TLR6, STX18, FGF23, DIRC1, OR2Y1, TRIM64EP, PLEKHH1, USP54, AVPR2, SP110, EIF4EBP1, TFF3, RPP25L, CSTB, THEMIS2, MCUR1, TMEM40, FLJ30901, IL10RB, ADRB2, TNFRSF10A, ZNF362, LILRB2, ZNF688, FRG2C,
EFNA1, TMEM88, PRDM7, TMEM64, OAZ3, SPDYC, MCC, SMCR5, FUT5, G6PC1, CNFN, DRD3, SFT2D1, CFAP68, TREML1, LINC00320, KIR2DL4, CDH20, KLK14, RSPH6A, BSND, OSR2, DEFB118, FCGR2A, ATL3,
ARHGEF37, ISG20, SVIP, PP14571, HOXB9, COL4A5, DYNLT1, DBNDD2, LOC401480, ZAR1, ATP8B4, NFATC1, WDFY2, EMP3, FOLH1, BMP2, NUBP2, HLA-F, GSDMD, LINC00315, SYTL4, FGF7P3, AHNAK, OR2A5, MKI67,
BKGD, KCNK7, FBP1, NYX, COL6A3, RPS9, SSR4, PCED1B, CTRC, SERHL2, GPRC5B, IFITM1, RPS20, CDK2, LOC401242, SLC12A9, TYMP, PEX2, TMBIM4, ARHGAP23, ANP32B, CPPED1, SLC23A3, NXF3, PYCR2,
TMPRSS2, HNMT, PLAC4, TMEM79, LDB3, HSDL2, CRLF2, AGER, SP7, SERPINB1, PRR5L, TTLL3, CDK5R2, PAFAH2, IPO4, MUC4, TYMSOS, TNFAIP8, POLM, CD27-AS1, PSRC1, FIRRE, KAT2B, LGALS3BP, TCEA1,
AGAP2-AS1, TMEM213, SH3GLB1, TNFRSF1A, TMPRSS6, SLC16A11, FAM90A27P, MMP28, LINC00174, GSTZ1, MAP4K5, CIB1, FKBP15, CBARP, LAMA4, RPS2P32, OR10C1, FAHD2A, ADSS1, ORC2, SELE, ACBD4, AMELY, SHPK, SOX3,
LENEP, PICALM, RTF2, AMBP, LILRA4, RNF130, ANKRD31, GZMM, GARIN1B, LCE1A, BMP10, POLR2J, MAP7, CLDN1, RPL24, DHODH, ALKBH1, AGBL2, DERA, RUNX1, FOLH1B, HEPH, LMF1, GOLGA7, CABP5,
C1GALT1, PTPRC, KCNH8, SPATA6, SMOC1, RPS27L, MOG, MINDY1, AEBP1, POLR2F, KRTAP2-1, FBXL19, PLSCR3, LILRA6, RTKN, DIABLO, HNF1A-AS1, ARSD, DISC1, STAMBP, ATG4C, ADAM6, PIGM, CCNI2, DHH,
CNTNAP4, C16orf54, SLC15A3, PLEKHG3, FRYL, NFAM1, AMER2, CCT6B, SYNGR2, SOX8, CYP4F8, SPATA25, IVL, CCND1, CD82, EFCAB14, TJP1, OR4D6, DUSP15, FGF3, MEF2D, PDCL3, UBIAD1, SOX2-OT, MIP,
TXNL4A, TINAGL1, PHGR1, CHST14, NUDT1, DEFB132, IL31, RNASE6, SLC18A2, FITM1, IL38, PCDHGA7, POC1B, RHOU, PCDHB1, POM121L12, HAPLN2, DMRTC2, LOC729173, SLC35G5, S100B, LOC729680, BCL2L11, LPAR6, UMOD,
SMTNL2, RRM2, LACTBL1, RPL10, ZNF708, CCL19, PTTG1IP, BCS1L, FMNL2, CBFB, LAT2, SAMD9L, ALG14, CILP2, H2AC17, SMTNL1, COL26A1, FLNC, CASP8, SYS1, AMHR2, LAYN, EVPLL, TAL1, FAM138F,
PRKACG, LOC100289290, PRRX2, RPSA, GFRA1, OLIG2, MB, MXRA8, TMEM219, SYNPO2L, SYTL3, MTMR10, LOC440173, RHOB, CSRP1, ZNF687, FEZ1, SFTPC, RAB20, L3MBTL4, NLRC3, CNMD, CRYAB, LIM2, C9orf43,
SCTR, GPR152, MRPS18C, PDE6B, GINM1, CLDN18, GBP1, LINC01554, ADAM33, TCN1, MMP7, HADHB, LOC389033, RAD51, SLC16A3, SPRR2E, IL17REL, CERS2, TTC24, CHI3L1, LYPD2, NAGLU, SLC4A2, CYBRD1, CNP,
OR13C8, LILRP2, TM6SF2, TMEM176A, CCDC9, DAZAP2, PRDM6, RTTN, TGFBR3, LRIG3, NCKAP1L, MATN1, CYP4V2, PSEN1, DKKL1, CCNE2, MAFG-AS1, IL18, FLJ36848, FFAR1, PLPP2, DKFZP434A062, COLCA1, OR52B6, PRM3,
RNASE4, KCNE5, MT2A, FBLN1, MUC6, TMEM147, PAK2, CARHSP1, STING1, RTP2, TALDO1, RDX, PIGT, CRTAP, IL17RE, TCF12, UNC13D, H2AC6, LINC03122, H1-7, SCGB3A2, KIF20A, PPARA, MAF, G6PC3,
LCE3A, AMPD3, CES1, FOXA3, RCBTB2, UGT2B15, ATP5F1EP2, OR4K2, APOC1, MRPL48, LOC148709, SLC44A1, OR10Q1, PXMP4, ZBTB7C-AS2, FAM107B, RBM28, ZFP36L1, CD300C, EXOC3L1, DRD2, ACOT11, TAS2R60, ENPP6, ERMN,
FKBP10, RNASE2CP, HSBP1, ABCG1, ECI2, CTAGE15, HMGA2, SSH2, CH25H, CD300A, LOC646513, APOA5, ADA2, CMKLR1, LOC440181, CBLC, CLEC10A, RNASE1, CXCR1, RIN2, TTLL8, RPS10P7, LOC100131482, NEK8, KCNN3,
STARD7-AS1, P2RY6, GBA3, ECRG4, ARHGAP19, USP41P, SHISA3, IL26, SLF2, TNFRSF8, SPINDOC, PLAAT3, GJA9, ALPG, ACKR4, DNAI2, TRIOBP, FAM219A, CD99, CCDC70, IZUMO1R, LCP1, CARNS1, SIRT2, EDDM3A,
EFS, CD300LB, MEFV, MACF1, LOC113230, TTC32, SDHC, MAGEC2, SLC37A4, CRIPTO, RARRES2, DICER1-AS1, AK3, ACKR2, CSMD2, TDRD7, ALOX15B, CREB3L1, PRKCQ-AS1, SLCO2B1, FIS1, IL18BP, VAMP5, HSD11B1, MRGPRD,
CYTIP, HPD, HLA-J, RPS12, JPX, GPR183, WDR38, RAD51B, ADGRE2, CYP3A43, TMEM38B, APOBEC3D, KIR3DL1, CPT2, RIN3, ALAD, SLX1A, PTPRCAP, OR2B2, DLX4, KCNG4, LDHAL6A, HLA-K, MTMR2, TMEM35B,
IFIT2, ZFP36L2, NOL6, ANKRD40CL, PLEKHB1, CHMP4C, PADI2, SERINC5, UPK2, LPCAT2, EOLA1-DT, APH1B, RPL21P44, GPR39, ALKBH7, SSPN, GNAI1, CRCT1, C10orf90, WAS, ZBED3, PNP, LMX1B, SLC52A3, SEPTIN2,
LOC400099, ENTREP1, CIMAP1B, TMEM278, NFE2L2, ADGRE5, CHRM4, PAQR6, MAG, HPN, CACNG4, CCL5, MUC2, PIGF, RHOC, NPAS3, RPL13AP17, LIMS3, GJB3, CYP26C1, BCAM, PLA2G6, IL9R, APLN, OTULINL,
CYP11B1, ZNF691, SCN4A, PLA2G4C, LOC646999, SNTB1, ADAT3, LILRB1, TMEM144, NUCB1, IYD, CALCOCO2, LOC728533, ARID5A, APEX2, OR5V1, GGNBP1, LCE1D, OMG, S1PR3, GPR146, MFSD1, TFF1, CHRNB3, PDK4,
FAM3B, TMEM176B, CD3G, SLC44A2, TP53TG1, QKI, LOC441228, CD44, TGIF1, LYPD3, DDO, RAB31, HMX2, CCDC78, SLAMF9, GATA1, H1-9P, CCDC77, KCNK13, TDRG1, TZMP1, GEMIN8, WASHC3, SLC25A2, WNT3A,
CD38, PAM16, MCHR2-AS1, DEFB124, CA5A, MYO1D, DYSF, RAB30, AQP2, GSTK1, TBC1D12, MGC16275, AXL, OR2Z1, UBA7, TMEM50A, LOC646890, APRT, LOC100268168, PSMB10, ZACN, CHRNA4, DYNC1I2, P2RX7, VSIG10L,
BMP2K, RBMY1A1, PEMT, TOM1, TAGAP, DCST2, LALBA, PIEZO2, SLC39A11, SLC12A7, RLN3, BIN1, IQCK, BBIP1, POLR2J2, PARD6G-AS1, GAB1, TMEM235, FAM13C, FNTA, C11ORF48, PTGER2, CIMIP5, REST, PARP4,
RIOX2, CDCA3, CCT8L2, GH1, VWA1, OR2H1, PXK, FREY1, PRR4, LMOD1, ARHGAP5-AS1, APOA1, CHMP4A, OR11A1, PTPN13, CDK15, PPP2R2A, FOXB1, TP53, EVA1B, TSC22D4, CYP4B1, LOC390760, ABCA1, CYP27C1,
GPAT2, LINC01061, ESD, RAB42, IPO13, MYRF, MATN1-AS1, PICSAR, AQP1, LINC01102, SEC14L5, ERBB3, MAGEA5P, SNX18, SLC34A3, STAP2, PARP10, USHBP1, SPI1, SIGLEC17P, BAX, CDK2AP1, IZUMO2, VSIG2, RPL3L,
HMGCS2, MGC24103, IFTAP, CD81, MYF6, OR4F3, HESX1, PHF7, REEP3, TRAF4, C18orf54, HIGD2A, SLPI, FBN3, SNX19, MYH15, TBATA, FOXN1, OR3A1, ZNF24, GGT3P, TRIM63, GPR137B, ERAS, PSMB9,
SH3BGRL3, PTGDS, PTMA, PPCS, B3GNT7, LOC391334, FLJ37035, TBX21, C1orf198, SUN2, HBA1, ZSCAN30, FAM47C, ITGB4, DOCK10, ANKRD2, ERF, PROP1, ASCL1, NAIF1, ADAMTS4, PPP1R3C, ITIH2, GGT1, KRT3,
SPEF1, HMX3, B3GNT9, SLC25A13, TARM1, GSX1, SLC22A15, MMRN2, URM1, SSX5, THTPA, GPANK1, RPS27A, KRTAP5-10, TNNI2, CREB5, TMEM255B, ZC3H12D
